Transcription factor: KDM5B (lysine demethylase 5B)
Species: Homo sapiens
Database: ChEA3 tissue library, heart
Content: genes co-expressed with the factor in samples of this tissue

Co-expressed genes (300):
IGF2BP3, EPB41L3, KDM1A, NONO, CRACD, ROBO1, ZNF334, IGF2BP2, MSH6, NUP93, CTPS2, MEX3A, PPAT, ELOVL6, GYG2, JAKMIP2, NPM1, DNMT3A, CENPF, ZMYM3, KDM6A, MSH2, ZNF286A, PCDHA11, CACHD1,
FANCI, NSD2, PAICS, SPDL1, CPSF3, TDP1, RPL4, NIPSNAP1, TTLL4, LDAH, CASK, HMGN1, EIF2S3, ZNF391, CCNJ, TRIM24, HIC2, SMC3, NUDT11, PHF6, SMC2, XRCC5, FLVCR1, FADS1, NINL,
TENM4, CELSR3, DLGAP5, RPL7A, SMARCA4, RBM25, FANCD2, TSPYL3, TCF20, TGIF2, BUB1B, MTF2, CBX1, CDH3, MASTL, CHEK1, SOX11, GPC6, AADAT, ZNF618, CDC25C, FBXO5, CCT6A, FBXO17, SINHCAF,
AGPAT4, CDCA7, EML4, SHISA2, ZC4H2, KIF4A, DEPDC1B, EZH2, UNC5D, SMARCC1, ERC2, TENM3, CCDC138, WDHD1, VANGL2, ZBED4, ARHGAP42, CTTNBP2, RPL5, GMPS, ZNF608, TDRP, VCAN, PCDHA3, CEP72,
NEO1, ARHGAP11A, ACVR2B, KIAA1958, ZIK1, NDC1, SLC25A13, KPNB1, TMEM97, GDI2, CAD, CCNA2, SGPL1, NUP205, RBBP8, ALDH7A1, CKAP5, LPIN2, CMTM4, FZD3, CAPRIN1, MCM6, SDK2, RP1-27O5.3, SCML2,
MAP3K9, RPL6, EFNA4, CCNB2, CCT2, BORA, SLC35F3, SACK1H, SMARCA5, DLG5, CLCN5, NUCLEOLIN, LGR4, ZNF516, PROSER1, NCAPH, LHFPL1, SPECC1L, MAML3, HNRNPC, VWA5A, SPAG5, OTUB2, SERINC5, ACP3,
TIMELESS, STK26, POLA1, KIF23, MAGEL2, ZNF93, CDC25A, TP53BP2, XRN2, KIF15, DBF4, HMGB3, ARHGAP19, MEX3C, TET1, CSTF3, ELAPOR2, RALGPS2, APBA2, TMEFF1, GINS1, RBM15B, SUV39H2, ARHGAP32, CSE1L,
BUB1, KIF18A, KIF20A, PURG, WDR86, SLC35B4, HAUS1, APEX1, KPNA2, SETDB1, DTL, SPMIP5, KDM2B, HACD3, CHD8, SCN11A, IPO9, MCM10, CCDC34, CCNB1, LMNB1, BLMH, SNRNP200, SLC35F2, NLN,
MACROH2A2, PLEKHA8, ESPL1, SKP2, FUT8, STIL, NUP50, NCAPG, ERBB3, RFWD3, STRBP, CCDC77, MBTD1, CGNL1, HMGCR, P3H2, CERS1, HJURP, SV2A, TCERG1, ZDHHC23, E2F5, SALL4, YEATS2, GINS2,
GSTCD, ZNF74, FGFR3, ZBBX, IGDCC4, ACACA, REST, NUDT10, CDCA4, COL4A5, PEG10, TOP2A, DCAF12, RPL15, ZNF48, PCDHA2, RP5-862P8.2, WNK3, GPRIN2, CHD1L, RHNO1, SMARCAD1, EXO1, RNASEH1P1, RDM1,
BRIP1, GTF2I, STOX1, DNAAF2, NFYA, DNA2, TOPBP1, CDC7, POLD3, RCN2, INAVA, SIMC1, RRP1B, MID1, BCL9, KRT19, NLGN3, NFRKB, MYCN, CIP2A, HUNK, RMI2, NUP210, PLK4, MINAR1,
EHMT2, BMF, SIN3A, BTAF1, PDK3, CPS1, ADAT2, DNAJC6, H4C5, DDIAS, WDR27, TCF3, PARD6G, SKA3, AURKA, HDAC2, PRR14L, KIAA0753, PLEKHH1, XKRX, WNT5A, IFT140, TIGD2, RACGAP1, HS3ST5
